# Square Face

Organism: Homo sapiens
Source: Harmonizome dataset DisGeNET Gene-Phenotype Associations
Set type: phenotype
Association: gene-phenotype associations curated from genetic association studies
Measurement: genetic association by data aggregation from genome-wide association and other genetic association studies

Facial contours, as viewed from the front, show a broad upper face/cranium and lower face/mandible, creating a square appearance. (Human Phenotype Ontology, HP_0000321)

Genes (8):
LIFR ZEB2 SEMA3E PUF60 CHD7 ADAMTSL1 IFT57 KDM5B

Link: https://www.disgenet.org/browser/0/1/0/C1832127
